Transcription factor: ZNF771 (zinc finger protein 771)
Species: Homo sapiens
Database: ChEA3 tissue library, other lower GI
Content: genes co-expressed with the factor in samples of this tissue

Co-expressed genes (300):
DCPS, DCTPP1, MRPL37, MTHFS, AGTRAP, ST20-MTHFS, TRADD, GSTP1, DNAJC30, PLAAT4, RP4-613B23.5, GPX4, FDX2, NDUFB4, TBCB, CASTOR1, PAFAH1B3, MRPS18A, TSPO, CCDC167, ATP6V0E1, MRPL58, EIF1, TRAPPC4, SURF2,
JAGN1, HM13, SUPT4H1, RNF181, ETHE1, SSU72, MRPS18B, COA3, JPT1, TEX264, HAX1, MGST3, MRPL14, DCAF6, NAPA, BOLA3, YJU2, S100A16, UQCR11, MRPL2, NDUFA6, EMC6, H2AC25, LMAN2, TRAPPC3,
UBA52, PIN1, FXYD2, CIAO2B, MICOS13, CCDC124, COMMD5, EMC3, LAMTOR1, BORCS8-MEF2B, MRPL27, C14orf119, DDRGK1, NAA20, TMED9, HIGD2A, NDUFB2, FAM167B, METTL27, MESD, TMEM179B, BLVRA, RNASEK, DDT, POLD4,
SMIM29, PSMB6, CCDC107, DAD1, CSTB, MRPL43, MRPL38, TMEM9, GATD3, TRAPPC1, RNF7, ROMO1, ADRM1, PSMD9, RBX1, TMEM53, DPM2, WDR83OS, OST4, POP4, TSG101, ATP5F1E, SELENOK, LAMTOR2, ARL2,
MRPS11, TMEM92, VPS28, CNPY3, ANAPC11, NDUFB9, FAU, COX7A2, LAMTOR5, PSMB7, SNRNP25, TMED1, OTUB1, KRTCAP2, NDUFV2, RP11-644F5.10, SPAG7, RABIF, DDA1, NDUFS6, FAM32A, NOSIP, CHCHD1, S100A13, SPSB2,
FUNDC2, AP1S1, NDUFB7, MCRIP1, NDUFB8, NDUFS3, NKIRAS2, SH3BGRL3, MSRB1, NUPR1, COX6A1, SCO2, RPL36AL, COPE, GPR108, ACOT8, PSME1, IFI35, GPX1, USE1, VPS25, NDUFB10, TXN2, TIMM10, POLR2E,
GRPEL1, MRPS5, POLR2I, CLPP, MRPS15, DPY30, GDF15, MRPS12, TMEM18, COX14, COXFA4, NUDC, FIS1, SFN, COMMD1, MTX1, TMEM208, BUD31, PSMB1, ACOT2, HSD17B10, PHF5A, COX4I1, SCAND1, COX8A,
NDUFA11, PSMD8, TALDO1, HINT1, MRPL23, C11orf98, GET3, UBL5, NAA38, PYCR3, DMAC2, BCKDHA, TSFM, ABHD14B, TXNDC17, ITPA, S100A11, TMEM11, SMIM7, CARHSP1, PANX2, NELFE, G6PC3, ATP6V1F, TIMM13,
POLR2L, BTF3, SMIM12, MRPL34, FIBP, MRPL20, MRPL57, NDUFB11, AP2S1, DMAC1, ANKRD13C-DT, KXD1, MRPL28, GSTO1, BCKDK, DYNLRB1, NDUFS8, MRPS14, SIGIRR, MRPS16, DNAJC17, RPS21, SSR4, MRPS28, SSR2,
SAP30BP, PRDX5, SNAPIN, RHOG, HARS1, RPL26L1, MRPL4, PPP1R7, UQCRH, UXT, MRPL51, XXBAC-BPG248L24.12, PPP1R14B, PMVK, PEF1, TOMM6, ZNHIT1, UQCC3, LSM2, C12orf57, NDUFA13, PIN4, NDUFC1, RFXANK, UQCR10,
NTMT1, CREB3, NEDD8, PCBD1, NUBP1, NDUFS7, MRPL53, CTC-487M23.8, ADM5, DRG1, ELOF1, TRUB2, TMUB2, MRPL52, RPS29, RABAC1, STOML2, IDH3G, ZNF593, SYS1, ZSWIM7, TMEM258, CRCP, FKBP2, KDELR1,
TOMM7, BABAM1, RPP21, PHPT1, SNU13, SNRPD3, UQCRQ, JMJD7, THAP3, STYXL1, TOM1, AURKAIP1, NDUFA12, ISY1, RAB4B-EGLN2, SMDT1, NSMCE1, MED10, NHP2, PQBP1, SAP18, TMEM234, TECR, CFDP1, BANF1
